Organism: Homo sapiens
Source: Harmonizome dataset DISEASES Text-mining Gene-Disease Association Evidence Scores
Set type: disease
Association: gene-disease associations from automated text-mining of biomedical literature
Measurement: association by text-mining

Genes (30):
POMC CD79A CFP MX2 ANGPTL4 LMX1B UBC ACTN4 RPS27A ETV4 UBB VEGFA ALB SDC2 RRM1 LIG3 NPHS2 MX1 F12 CXCL8 IL10 IL13 LYZ NPHS1 REN
HMGA2 MMP14 CD276 F8 CR1

Set: lipoid nephrosis
